Organism: Mus musculus (genes given as human orthologs)
Source: Harmonizome dataset Allen Brain Atlas Adult Mouse Brain Tissue Gene Expression Profiles
Set type: tissue
Association: gene-tissue associations by differential expression of gene across tissues
Measurement: gene expression by in situ hybridization

High expression (607):
ZBTB34 MIA2 GFOD2 GRIN1 WDR19 UVSSA SIM1 ROR2 TUBA1B GARIN1B MRPL52 ODAPH RUFY1 TRIM26 DEUP1 TRIQK TNFAIP3 SNIP1 CSNK2A2 MRPL27 IL17A RBM41 CRK KTI12 NPAS4
KPRP HOXB1 ANTXR2 FNDC4 CEP250 LPIN3 MYH4 FBXO43 IL4R B4GALT2 IL2RG DSE SMC5 ZC3H10 GPR162 FSTL4 TRIB2 PEX5 KLK12 EIF4ENIF1 PATJ ADGRF4 IFT56 PNMT ANKMY2
IGFALS PRSS21 AP3D1 PLEC SEMA6B SLC16A8 ILDR1 GDF1 LRRC25 PCDHA4 BDH2 AURKB TMEM128 CCDC25 ARF1 DLG5 ACVRL1 CCDC42 ANKRD34A PIAS4 EGLN2 ALOX5 MYH11 TBP ZSWIM1
PRR15L RNF167 DLL4 DACT1 AURKC FLVCR1 INO80 MYF6 PAX1 TEKT3 ZWINT SPPL3 TFE3 HSPA1L SLC52A2 MUCL3 LRBA INSYN2A GATA3 PES1 DENND4B ZNF354A ATP5MC1 VEGFC FAHD1
RBM6 CUZD1 CDH16 ERH SYNPR MN1 SGCE KRT27 SCN5A NPAS3 PIGM MRGPRX2 HP1BP3 MAPK8IP2 TMC4 ILKAP RNF183 FGR VWDE TACR1 CCDC159 ZNF483 MMS22L DARS2 TMEM52
RAB2A GPR152 ARL13B HOXA4 LYPD1 GPRASP1 RMND1 KRT24 CCNA2 SPICE1 HES2 DRAXIN TCEAL9 PROC OTUD6A GNPAT EEFSEC SSBP2 POLR2B TMEM179 VRK2 PFKP SLC43A1 TMEM126A PRR12
ANKRD40 RARS2 GET4 RASA1 LCMT1 BEX1 ASTN1 RAB3A CBX5 SPTLC1 TOMM6 FIS1 CPA3 SLC31A2 ALDH3B1 IL31RA PGLYRP3 SLC67A2 CAMK2D ZFR TOX3 SLC22A1 WDR27 GALNT11 BRINP3
CYP3A7 RCCD1 CDKL4 TJP1 PUM1 ANGEL1 BET1L MST1R MICU1 MTRF1L FAM241B LENEP CCDC122 GADD45B S100G MYL6B CHMP4C EYA2 ZC3H11D WNT5A NUP160 ABHD5 FASTKD3 MSGN1 STAMBP
DHX30 AP5M1 REEP3 PLEKHG4 AK1 EIF4EBP3 GMEB1 EIF4G1 LSMEM1 KCTD19 SRD5A2 TMEM219 EIF2B2 PRSS46P CSE1L UCP2 PSMB10 SYNCRIP SPEM1 FLOT1 WDPCP GPR15 SLC23A1 CIAO2A RNPEPL1
LOC101929327 GPR119 SLC22A24 C9orf85 NUAK1 FBXL2 SSTR1 ZNF524 NELFB KLHL18 OMA1 STOML3 DHCR7 PRDM4 EPS8L1 CBLC CYB5B MIOS AP2M1 TFEB L2HGDH DMRTB1 ZNRF2 CARM1 MC4R
PNLIP HOXC10 ATP6V0D2 MYLIP IL25 ZGPAT AADAC NT5M CCDC93 RUNX1T1 CD163 INHA CFAP96 WFIKKN2 PSMA7 TRMT6 ENGASE PNCK VPS51 GTSF1L VPS16 HYAL3 ZNF148 YIPF6 CHCT1
PSME1 TAPBPL NAB1 RPS15 SLC24A3 GDF6 CCIN ARL4A PBLD RSPH4A PLEKHA1 LCK CDK5R1 NR2F1 PIWIL1 ATP5F1D YIPF4 ARMH1 BTG4 C3orf38 PCDH11X AFP TEP1 ATP11B HNF1B
RDH12 TFR2 TSPAN10 RHBDF2 ILF2 ZIC4 MFNG SNRNP27 RABGAP1L SPINK1 DSG1 ATP6V1B1 MFAP2 NFXL1 SOWAHD FOXA2 TMEM120B AP3S1 AKAP3 TERT SLC13A5 ARMC7 SGCD BCL9L PABPN1L
HARBI1 SHLD2 DHRS4 RAD54L PABPC1L NR2E1 PDXP EPHX3 RTL3 MAD2L1BP SMYD3 NUP88 ATP9A VPS28 PACSIN1 RNF224 BCLAF1 SCAMP5 ASIC3 KDM4B NLGN2 ATP2B4 GLRA3 TNF CCNB2
IFI35 ADGRL3 CDC37 EIPR1 BNIPL ACOT8 LRRC69 GBP3 GTF2H1 MLLT11 AUP1 G3BP2 PHF13 TSPAN13 RSPH14 GRIA2 FOXJ3 ZNF362 PXMP2 MS4A13 GNGT2 LCN2 PCK1 TPRG1 ACAP3
BHMT2 NME4 BROX GFM2 ANKRD65 TMEM120A TRNT1 RAD51AP1 ROMO1 KCNJ16 BCL2L12 INTS15 TDRD3 SERPINE1 HINFP KIF6 NCAPH TBC1D10B RCC1L CDKN2C ACAT1 UPK1A NME3 RPS19 AIMP2
GPS2 NT5C3B FGA COMMD5 TCL1A LYPLA2 CPPED1 WDR74 C10orf90 WTIP WDR47 STAR UNC13D KIF2A MEA1 FLI1 POFUT4 SLC25A26 RAB19 CXCL16 MBL2 GTF2F2 CAAP1 LONRF3 NCALD
TM9SF2 NANP L3MBTL4 PICK1 TCAF1 RNFT2 BCL7C AP2S1 CASK CABP5 MFAP5 TCERG1 RIOK3 KIF21B LIME1 AGXT2 TADA1 POLR3D XPO7 NCAM2 OAZ3 INMT DHRS11 DHFR MSTN
MOAP1 NR1H4 PWWP3B POLR1H NLE1 CD209 TUBG2 ALDH18A1 AKIRIN1 PDE6A UPF3A YRDC DISC1 SWI5 PFAS CBFA2T3 RPL21 EXOSC5 PALM2AKAP2 SMPD4 TRIM63 SERPINE2 SLPI NUP85 NRN1L
PLAAT5 H2AC25 SLAIN1 ZBTB7C TRAM2 SLC35G6 CCL11 CDH19 YIPF5 REXO2 PTK6 SSR4 AK2 OPN1SW ZFP42 CXorf66 TMEM248 MEP1A HNRNPU MED11 SEC61A2 ADGRG4 SMPX LRRC18 NCSTN
KLHL36 RAB3C CORO1C NECAB2 CD300LB TIFAB CAMP PPFIA2 VPS4A ZNF444 EMID1 NEDD8 POLR3C GOLPH3L ERLEC1 APOA4 ZBTB39 UBE2H HENMT1 SGMS2 CTCF PPDPF HIPK4 RRP36 GPRC6A
PNLIPRP2 NUP43 DICER1 PLCH1 PROX2 CFAP57 KANSL1L TCP1 SYTL1 LYG1 F2RL1 MARVELD2 SMAGP SGCA CDA STX1B CLDN10 LYZL6 LOC100652824 MECP2 MARCHF6 PRM3 IMPG2 TMEM213 GNAZ
TMEM82 SDHC EXOC7 THUMPD1 GIN1 COPS8 SLITRK4 THRA ERN2 VGF ISX LHX6 ME3 DDX25 OR13D1 ZBTB11 MRPS31 NPY2R TMEM45A NUDC MELTF CFAP119 NOP16 B4GALNT2 C11orf65
MRPS5 MRO LOC728763 CUL2 PCDHA7 ZBTB21 OR52J3 SYPL2 VSTM2B F8 MAP3K6 BNIP2 XKR4 DBX2 ARL1 CLTRN BMPER CD19 MRPL11 GPR85 SMYD5 HIP1 CXCL13 MRPL44 OTOG
FBXO45 PADI3 MRPL24 RGCC FCER2 GAP43 TBATA

Low expression (736):
CFAP58, SKIC3, RIN3, PUS7L, MTHFD1, ETFB, MATN3, PRKRA, IBA57, SLC16A12, CD3G, SNRNP35, SLC35D2, EHMT1, NAALADL1, TMEM266, ZNF266, BCLAF3, HDHD3, CNN3, SP1, BEST1, RGS19, MRPL34, CIB3,
PAFAH1B3, EIF1B, SLC2A2, SCGN, CHCHD1, SEPTIN2, POPDC1, TIPARP, COL8A1, MCCC1, KRT6B, FBXO24, METTL5, GATAD2A, ADGRD1, GPBP1L1, VANGL1, HAS2, ABCA6, ZBTB40, ABHD14A, IL11RA, SLC20A1, UBE3C, ZNF395,
SLC15A3, STK38L, DAND5, CPD, CENPO, PARPBP, ZNF354B, ARID5A, TPD52L2, FUT4, TSPAN11, EYA4, SYCE1, HDX, MED18, FAM117A, GYS1, PCGF3, TLR5, MCM2, ZSWIM5, CFAP74, KLHL34, ITFG2, ZFP36L2,
IAH1, RIGI, SEC24A, ZNF707, HELQ, DPM2, CDKL1, CEP295NL, STRA6, SSU72, MSX1, DYTN, GALC, EML3, UTP3, TRIM6-TRIM34, NBEAL2, PCID2, ZNF519, LLGL1, PUSL1, SCGB1A1, NOTCH2, LETM2, MED19,
MARCHF11, UBASH3A, OR6K2, PHF8, TONSL, GGA3, TMEM71, TSLIG3B, STOX1, HAO2, B3GALNT2, RHPN1, C8orf76, SH2D1B, MUTYH, COX4I2, GPX2, FCRLA, POLD4, NFE2L3, C16orf86, CLDN22, STARD5, MOCS3, PKN3,
PSMB2, DOK1, AP5B1, POLR1F, IGSF23, MVP, STK36, RAB39B, TAS2R38, ITPKB, TBCD, IDUA, TP53BP2, DNAJC5G, BRDT, TAS2R1, ZNF804B, PATZ1, ZNF383, MYO1D, SH2D4B, PEX26, WFIKKN1, CABP4, ACAT2,
EIF3K, HUS1B, VEPH1, HAUS2, AVPR2, HEXIM2, GPM6A, OR52B4, ACYP1, IL15RA, SPTSSB, ST6GALNAC4, PDP2, NIPAL1, AZIN2, OSTN, PSMA5, RWDD3, TBX22, RFX7, SEMA7A, AIF1, CASP9, SLC22A15, MAP3K11,
KIFC3, SLC22A4, SGO2, PHYKPL, FGF5, MBD2, PLA2G1B, UBXN7, ATP6V1G2, LGI4, SRD5A3, C11orf97, RRP15, RD3, PNLIPRP1, LIF, XRRA1, PRORP, TMEM74, ABCB9, WNT8B, NPRL3, ZBED3, SNX17, ZBTB42,
MGAT4B, CPVL, UBQLN3, C11orf86, AMN, CYP39A1, LCN12, LOC102723899, TRMT1L, BLOC1S6, TVP23B, ZDHHC16, AK4, PAQR8, AIFM3, CDKN2B, PIEZO1, TEKTL1, FAM174A, LGALS3BP, CATSPERG, RALGAPA1, BYSL, SEMA4A, PAK1IP1,
ENPEP, BCAR1, MRPL47, MYB, OGFOD2, PLA2G4F, MARCHF4, KCP, TSGA10, TBX3, ABHD10, SPEM2, NMRAL1, EGFL8, LRIF1, ZFC3H1, PUS3, BACH2, NAP1L3, H1-6, NEU1, PHLPP1, GPR180, UGCG, S100A4,
CXCL3, SPEF1, FSIP2, RDH14, PUDP, ITGB1BP1, RSAD2, A4GALT, PCBD2, MARS2, ZUP1, LDB1, KNSTRN, CHFR, TLR1, TMEM95, GPR3, PIN1, FBXO46, TMC3, RTKN2, DCUN1D1, WNT6, HECW2, CTTNBP2NL,
SMC2, EXOG, MSL1, PLAA, C18orf54, CIMIP4, SLC39A14, KCNK7, ZNF260, RTRAF, TICRR, PSMD13, CTRC, SMOX, CASQ1, SMARCD2, RPS6KA1, RGS6, PGC, UQCR11, HAGH, KIF26A, DDIT3, NIPSNAP1, ARSJ,
HIPK1, MBD4, HOXA5, FES, RALGAPA2, ARHGEF18, COL2A1, SARM1, KLC4, EGFLAM, TMEM245, PIGC, SLC12A5, CCDC89, MSH6, GNB3, DBP, OXA1L, E2F4, JRKL, ASB14, MSS51, AGO3, DEXI, GPR4,
GOLT1A, XKR5, PRDM6, TMEM252, SGPL1, ATP11A, INSIG2, ZNF560, C22orf23, RMND5A, ZDHHC6, DISP1, RINL, NTN4, ZSWIM7, CCDC116, MCM6, FAM135A, BLTP3A, PTER, PRR18, GPSM1, HOXB5, IHO1, SMARCD1,
KBTBD11, FFAR3, MAPKAPK3, C5, ADAMTS12, ATP9B, ADTRP, KAT5, CHST4, NR2E3, POM121L2, NAF1, GLB1L3, ATRX, MTUS2, FAM8A1, ICMT, OR51E1, RNF20, CARMIL1, ROS1, MAGEB5, SYNPO2L, MYO10, C2orf81,
ZBTB4, FRY, LVRN, ADGRA3, TMTC2, PIK3IP1, ITGAD, STK31, BBS1, VHL, AGO1, NDUFC1, HVCN1, SCAND1, CRKL, KNOP1, FDXACB1, DMRTA1, RPL37, IGF1R, PRUNE2, IL17RE, METTL1, SATB1, IFT172,
MROH1, PREB, N4BP3, SLC16A1, PLCE1, XPC, ATP2A2, CSRP2, ZNF687, NOD2, PDCD2L, ETS1, PHB1, CRYBG3, TBC1D23, UBA7, PDCD1, KCNMB1, CAMSAP1, TMED3, TMT1A, NANOS3, HTATIP2, PPP2R2D, IL36A,
PRR5L, PRICKLE3, NEB, WDTC1, SRSF10, F13A1, GARIN5A, CTLA4, TAS2R7, XRN1, CNST, THTPA, ZNF704, LRRK1, BAZ2A, NKAIN4, REM1, PDPN, PMM2, UBR1, SLC61A1, NCR1, HP, PTGER1, NXPE3,
AQP9, LCORL, GRM6, MORN1, SOWAHB, ATG9B, CYTH1, YIF1B, TCIRG1, FAM193A, SSH1, DGUOK, PTPRM, GEMIN5, SKAP1, SLC28A1, FSTL3, SYVN1, IL12RB2, KLK7, FN3K, POLR1C, OR2B11, LYPLA1, MYSM1,
COG4, CHTF18, PWWP2B, REPS2, WNK1, ZYX, ZCCHC2, MTOR, OCIAD1, VSX1, NDUFAF7, RTTN, REG1B, RAB37, PAX2, GLI1, CIB4, TRMT10A, COL15A1, C12orf71, WWTR1, KCNJ11, ALDH1A2, LRP8, MCOLN1,
ALDH7A1, TTC36, TANGO6, RUVBL2, SLC25A17, PSME3IP1, ZSCAN22, PNN, SERPINB12, MED12, RRM2B, SNN, LUZP2, NAGS, CDADC1, TPRKB, PHF7, DCT, MOSPD2, CA12, EDEM3, ANGPT4, TYW1, OVGP1, DAP3,
IFT43, PCDHB1, SLC25A39, FOXC1, INTS11, PRMT7, FAM170A, CD63, RNF103, RRAGA, TMPRSS5, COX4I1, ADGRG7, AKR1B1, CAMK1G, CLEC10A, KRT222, GREB1, FBXL17, FAM47A, CFAP97, PRP4K, ASCC1, EXOSC1, ZFP1,
LSG1, CPLX1, INTS12, DFFB, OR4K5, ITGB3, GPAT4, ECH1, PPTC7, GPAT2, TGIF2, CSTB, GOLIM4, CABYR, MYO1A, PGAM1, TLK2, ONECUT2, RPP14, GAB1, HIBCH, STARD6, ERVFRD-1, ZNRF4, MEP1B,
SPATC1L, LOC101929469, GZF1, SLC25A21, NT5DC1, EPC1, PRR3, MUL1, PROM2, CENPU, PRR15, FGF17, LOC646862, TRIM55, TAF15, CTIF, GLMN, TNKS2, GLRX3, OCEL1, TIFA, VSTM4, ANKEF1, COL19A1, PPP3CC,
CLCA4, CD7, TERF2, ZMYM2, GSTM1, CDK5RAP2, EPG5, CTBP2, DMRT3, FAAP20, ASB5, GPC4, SP2, THY1, LSP1, GUSB, DNHD1, ZNF146, CERT1, ARHGEF17, ASB13, MDGA2, RORA, UBXN11, CCL13,
SNAPC3, ZNF446, OR4N5, C9orf72, SLC38A5, BBOF1, PCSK7, KAT8, USP19, PARP2, ERI1, RBPJ, ANKH, SHB, TRPM5, CCDC28B, TCFL5, MAFF, DUSP2, ENTREP1, C1orf159, YBX3, ETFDH, PDCD6, TLCD3B,
ACTL7A, MAP4K4, INPP5J, MRFAP1, JCAD, TPH1, MTFP1, SYS1, MICALL1, EHD3, H1-2, COL27A1, TM2D1, ADAMTSL3, GFUS, LPAR6, KLHL38, USP50, ANXA2, TMEM231, ST8SIA2, LCOR, SLC35B1, C10orf88, PPFIBP2,
DHDDS, KLHL9, SEPTIN7, SUCLG1, ADIPOR2, VCP, NR1D2, RDH16, SUSD2, TUBD1, ZNF672, HSPA12B, MRPL4, SNAP25, ABI1, ARL14EP, MUS81, CEPT1, CLUH, OR56A3, ZFP41, AUH, ORAI2, FOLR2, ANKRD29,
ZDHHC9, STX17, BICC1, NHERF1, LDLRAD4, GFRAL, PAK1, ZNF559-ZNF177, PKD1L2, SDHD, IMPDH1, SYN3, ARMC2, EPHB3, ZNF235, IL1R2, GREM1, SYTL2, FARP1, AHCYL2, HEPHL1, PADI2, PRKAR1B, TMEM108, EPPIN,
SNX9, P2RX5, OPN3, NFATC2IP, NUP210, SYPL1, TSEN2, FASTKD2, BICD1, TLNRD1, ZNF526

Gene list: Nucleus of the lateral olfactory tract, layer 3
